# telomere maintenance

Organism: Candidozyma auris
Source: Gene Ontology annotations
Aspect: biological process
Evidence codes: IEA electronic annotation

Any process that contributes to the maintenance of proper telomeric length and structure by affecting and monitoring the activity of telomeric proteins, the length of telomeric DNA and the replication and repair of the DNA. These processes includes those that shorten, lengthen, replicate and repair the telomeric DNA sequences.

Genes annotated directly: acts upstream of or within, IEA (8):
- B9J08_000862
- B9J08_002675
- B9J08_000573
- B9J08_001644
- MEC3 (Mec3p)
- B9J08_000412
- RAD51 (recombinase RAD51)
- B9J08_005259

Further genes annotated to more specific terms (3):
B9J08_004302, CJI97_004015, CJI97_004364

Identifier: GO:0000723
Parent terms: is a DNA metabolic process; is a telomere organization
Child terms with annotated genes: telomere maintenance via telomere lengthening (2); telomere capping (1)
